# OB outer plexiform layer

Organism: Mus musculus (genes given as human orthologs)
Source: Harmonizome dataset Allen Brain Atlas Adult Mouse Brain Tissue Gene Expression Profiles
Set type: tissue
Association: gene-tissue associations by differential expression of gene across tissues
Measurement: gene expression by in situ hybridization

High expression (980):
AKAP13, SCYL2, FRZB, KIFC3, NRSN1, ADCY8, FGF8, CLDN5, DDX17, APOLD1, NAV1, KIAA0513, TSPAN15, EOMES, HOMER2, ALX3, LNPEP, JAM2, LGR5, CTBP2, AMPD2, RALGAPA2, FURIN, COL24A1, INPP5J,
TXNRD3, OTOP2, INSYN2A, NPFFR2, PPM1J, FAM20C, CACNG7, HEY2, SALL3, FYB1, MTOR, HYCC1, FSTL5, NTN4, ISLR, CDHR1, PCDH10, TLCD3B, SASH1, DYRK1B, LRRC55, PPFIBP1, LGR6, SP8, ITGAV,
CCN2, FOSB, ZNF12, HEYL, KLF12, FAM184A, PACSIN2, PCBP3, LHX9, SYT10, ADIPOQ, NMB, XPNPEP1, ZBTB38, UBA7, FILIP1L, PTGES, SALL1, PPP3CC, LRP4, LAMA3, TMEM106B, TH, PRSS36, CCL11,
APC, FBLN2, PIK3R1, MAP3K1, GCNT1, KIRREL3, EEPD1, PLEKHA5, ANKRD45, ABL2, KIF26B, TXLNB, SCN10A, PPIC, DISP3, C1QC, ASIC1, HES5, LRRC1, SEC24C, EVI5, PSME4, TMEM266, PNISR, PTN,
DMRTC2, MPP2, GPSM1, PHF2, MGME1, RAP1GAP2, ANKRD34C, KANK3, PALM3, ABCA1, CYP2J2, HOXC12, IQSEC3, DEPTOR, FAM171B, SEMA3C, OR10W1, GNAI3, LUC7L2, CNRIP1, PLP2, CSDC2, SLC27A1, ZDHHC18, NET1,
RAB3B, CIMAP1C, ANKDD1B, SCGN, TMEM35A, SEBOX, PKNOX1, STRBP, TBX6, SNX7, DGKE, OPHN1, MACROH2A2, CELSR3, CDKN1A, CNIH4, PLEKHO1, BSDC1, LANCL3, GJD2, ATP1A2, CCDC88A, NOCT, CDIN1, ITGA6,
CLN6, CACNG5, GAREM1, ZNF143, CARNMT1, CPA6, SEMA6A, NRARP, MED26, NRIP3, KDM5B, EPC1, RHOBTB3, CDHR5, KDM6B, CEP57L1, PCDHB15, MBOAT2, GRIK3, PRIM1, PPP1R3C, PPM1E, PRIMPOL, PACSIN3, RASA1,
KCNB2, ARHGEF11, GALNTL6, NCF2, NPR1, PRSS23, GARIN2, CHMP2B, SELENOP, ZEB2, TTPAL, SOX4, ADAMTS19, ADRA1A, ZNRF1, NDNF, KIF2A, TP53INP2, CDCP1, SYNPR, PRCC, TJP1, AMIGO1, PURG, STOX2,
SPMIP10, USP6NL, TSACC, SYK, TCERG1L, CHML, ZBTB40, CHST15, RASA2, AGBL5, TMCO6, TRH, CAPN6, KDM5C, CNTROB, DLX2, NIPBL, PLPPR5, PITPNM3, ABCD3, SERPINE2, PLEKHA2, GSE1, ARFGAP2, DCLK2,
FKBP15, ZNF608, DACT1, GRB2, MICU1, CAND2, NTRK2, INHBA, PTPRO, PYGO1, SSB, ZNF76, TNPO1, FAM135A, GNG4, RHBDL3, PDE4DIP, SNX24, NRROS, EML5, TRDN, RAP1B, DNMT1, VAMP7, SDR42E1,
PSMB11, IST1, RAMP2, CTDSPL, MMD2, MITF, ART1, LRCH2, DSCAML1, PLEKHA1, PCDHGA10, RAB3GAP2, PAX6, SIPA1L1, PNRC2, ATP8B2, RSPO3, UBR3, SLC16A8, NCOR2, TRA2A, MBD2, TLE2, MEIS2, GRIP2,
NFATC1, DLGAP4, CACNA1D, TMA7, PBX3, EIF2AK4, LHFPL6, MLST8, ARX, FRS2, PEX5, FOS, ADAMTS9, SCAMP2, SP3, OGFOD2, HEG1, LHFPL3, BRF1, XRCC3, CDK11A, ABAT, FLVCR2, DLGAP1, CSNK1A1,
RSBN1, HMGN1, OMP, CCDC12, RAD17, PENK, RASA3, TAB1, PFKFB2, SORCS3, ANKRD52, CCDC33, SH3BP4, CPNE4, C1orf159, COL6A1, FGD1, SEC14L1, CIZ1, TSHZ1, CASP2, CNPY1, SEMA6C, PCDHGA11, B4GALNT2,
FGF12, ZC3H4, NPY, SOST, TBX2, CCR3, METAP1D, CDC42SE1, AMZ1, C11orf96, PHF6, NHERF1, RGR, PPT2, HNRNPH1, LY86, TNFAIP8, URM1, DECR1, CD2, CDH4, GRIP1, CDKN1B, IPO13, KCNAB3,
WNK4, CYCS, SCUBE1, SP2, PSIP1, FAT3, HSD17B14, HDAC9, CCDC134, ADAMTS5, CSGALNACT1, ACR, SRGAP3, SYAP1, NAB1, AJAP1, GRIA4, CEBPE, RAPGEF3, NXPH1, HDDC3, SLC12A6, ZSCAN12, ABHD13, TSPAN4,
CLK4, FAF2, AMELY, CCDC181, TMEM132D, EID2B, FYN, PCDHGA9, TKT, ASIC4, SPOP, EYA3, RASA4, PROK2, PHF12, RNF181, RAF1, TMEM168, FOXF2, TBX21, HMGXB4, SLC25A21, HCN4, SRRM4, BICRA,
DNAL4, INSYN1, MFSD11, BNIP5, GJA1, LRRC2, SSC5D, SHB, SACK1B, MALT1, OSR2, RBM20, TREM2, TOP1, NFXL1, TAFA3, OR10P1, DBX2, ROBO4, LCAT, STXBP3, SLC30A2, RPS6KB2, C1orf198, DHX32,
ZNF385A, DHX40, RGCC, TBC1D22B, ZNF598, ST6GALNAC3, GRIK5, CLPS, KCTD21, DKK4, AZIN1, OR11A1, LYPLA1, ACVR2B, TP53BP2, PTEN, TMEM52B, ROM1, ROBO2, CDC42SE2, STXBP2, SERPINI1, BCL6B, CRHR1, DCX,
XRCC1, PPP4R1, CASK, TEX46, SPIDR, GAPDH, ELL3, KLC1, IRF4, DOLPP1, MNT, DLL1, RTL6, PRUNE2, E2F7, HDAC5, BMF, ZSWIM9, GDPD4, CACNA1H, CARMIL1, PRDM14, PRSS46P, CHST11, ZNF775,
PKN2, RAB37, TTC28, HTRA1, JARID2, SHANK2, MANSC4, CD300A, RETN, FFAR4, AP3S1, MXD3, ZNF664, GALNT4, PROKR2, YES1, HOXD12, RAB11FIP4, KLF3, CNN3, CDK12, IFIT2, FMN2, PEX26, OSBP,
TARDBP, HTATIP2, PUM2, MAPKAPK3, COL9A2, IQCC, PLA2G2D, ISX, LIX1, OR4D6, DERL3, ABHD4, OTUD6A, SOX30, RSPH6A, LYSMD4, TRMT9B, SERINC5, GPR61, HHEX, LRP8, UNK, MMP25, TNRC18, DENND2B,
IGFBP5, SORCS2, BCLAF3, ZHX2, SIM2, YPEL4, KCNF1, ADGRF4, C1QA, NEIL1, RPTOR, LMCD1, GLIPR1L2, ARRB1, SPHK2, PGM2, PTGR1, CLIC1, CCNT2, CCL2, DFFB, SEMA3G, PCIF1, SLC1A3, ZNF462,
PRRC2C, BPTF, HEXB, MPEG1, GREM1, RAI2, ALK, STK40, GAPT, GID4, SH3RF1, FN1, GARIN5B, CNTNAP3, ZNF688, GAD1, ZBTB12, MEX3D, HDAC4, SNTG2, FABP12, PATL1, EIF4A2, CHST14, GLDC,
RRH, PSORS1C2, SLCO5A1, NEUROD2, UBALD2, SOS2, MAP6D1, MIDN, GDF6, CPNE8, PAPOLG, PCDH20, IFT140, IGLON5, KCND3, TNFRSF19, FAM124A, MYBL2, CIRBP, SS18, XPO5, NHERF4, TBX3, ZKSCAN5, GUCY1A1,
PURB, RPA3, KCTD12, KDM6A, NAV2, ZFP91, AQP7, RTBDN, BRCC3, MMS19, LAMC1, ZNF516, GYPC, ZNF729, AHRR, CXADR, AGTRAP, IL1RN, TNXB, VTN, PEX11A, VEGFA, CIC, TMEM139, KIF2B,
DOCK10, MAGEA10, CDCA8, DPF1, TMEM229A, WLS, KMT2C, PID1, PCF11, METTL2A, PLCG1, PLEKHM3, PLCXD2, SON, APOOL, XYLB, RELN, VHL, OXSM, SESTD1, BACE2, TXN2, IBTK, KCNJ3, ETFDH,
EHD2, DUSP9, PLXNA3, TCP11L2, VSIG4, SLC12A9, SLC4A4, NAB2, FBRSL1, KAT6A, PCDHB8, MBD6, CALHM6, SPARCL1, ITM2A, IRF2BPL, MED13, PRRG2, VSIG2, UBAP2, KCNA4, MAML3, ID3, TSLIG3B, KCTD15,
ZBTB7C, KY, ZNF276, TIPE2, NCOA2, CELF2, SRSF2, ZNF202, EPAS1, GABRB2, TICAM2, MYORG, CALB2, ZNF14, PDE5A, BCL6, FRYL, NUP107, KLHL31, WIZ, SLC9A9, ZFP36L2, NOTCH2, FMOD, PHKA1,
DCAF17, SMARCE1, RRAGD, AKAP8L, OXSR1, SH3BGRL2, DLX6, CTDSP1, RAB5B, GRXCR2, LUC7L3, ALG8, CHST4, ZFP82, IGSF3, CBY1, YPEL2, ZNF583, THBS2, POGK, PRMT2IP, NUP153, IL1RAPL1, PDE1C, HTRA3,
ARID3B, LOC102288414, TTYH3, PIWIL2, CCSAP, NCDN, OR1L8, GMEB2, REV1, DNAJC11, TXNL4B, ERC2, BRWD3, HBP1, LEMD2, JUP, TSN, STKLD1, CERS6, ATRX, CYB5D2, ADCY4, WDFY1, CDT1, FKBP5,
PM20D1, NUP93, SWSAP1, DUSP14, ITFG2, A4GNT, TM6SF1, MKNK2, CLCN3, MRGPRG, DIO2, ANO4, ABR, GUSB, ING4, CBLL1, CXorf66, ADAMTS18, ANKRD23, ATP11C, IMPDH1, ADAMTSL1, TMEM169, POLB, MORC2,
PTPRZ1, STXBP6, PIANP, MAMDC2, SEMA3E, TXNDC16, PLA2G2E, TNIP3, PRDM16, CSN2, CD37, AIG1, KMO, OR1Q1, PTGDR2, DVL2, CXXC1, USP46, UBP1, TASOR, ZCCHC8, RHOBTB2, PLA2G5, ACVR1, MPHOSPH9,
SEMA3F, CCDC171, TMEM120A, HOXC13, CLDN7, DLGAP2, RAB20, EHMT1, ZNF512B, PRLHR, PMM2, SLC2A12, VAMP2, DEPDC7, PCDHGA12, NR4A1, ASXL3, GSAP, INSM2, SUSD4, TREX1, MED23, TSSK4, MTMR1, H1-0,
ZDHHC13, MRPS25, DRAP1, CITED2, ACSBG1, LGR4, PALM, CHERP, RAPGEFL1, BNIP1, INPPL1, SMG5, SYT6, TIMP2, ZNF799, CDC42EP3, NWD1, KBTBD11, BTG1, KITLG, DNAH11, TAF15, UBN1, BEAN1, PLA2G3,
SLC25A19, TOP2B, RUFY1, RBM5, CCR7, TEX38, MAFF, TRIM24, ZNF3, SHLD1, PCGF2, SFI1, SPEM2, DNAJA4, UBE2E3, TMOD3, CD79A, GP1BA, ASPDH, TRIL, CDH20, PCK1, TMEM100, CLCN1, ZBTB45,
CACNG2, ALOX5AP, PRSS45P, SEC14L2, SYBU, ZKSCAN3, SLC22A3, HMBOX1, PEX16, POLD3, OR52J3, CTBS, MAF1, STOM, FOSL1, SERTAD4, LY6G5C, UQCC4, TLN1, PSD4, KLHL30, RPRD1B, CASC3, ZCCHC3, FOXN4,
BID, CD68, RASSF8, ANAPC1, CDK13, C8orf74, CORO1B, SV2A, FAM131B, CPPED1, PTPN13, PHF3, SLC30A10, ARID1A, LGALS9B, OPCML, CNOT9, CORO6, SNAI1, LYSMD3, THSD7B, ANKS4B, PCDHGA8, NPAS4, CNOT3,
LDB1, UBALD1, HSPA12B, ZNF146, SARM1, ITGA7, ZNF385B, SLC22A25, TIE1, PSCA, AHSG, RASIP1, SRSF9, PCDHA10, TMEM40, RASD2, LMNB2, PHLDA2, GDF1, COMMD3, SLCO1B3, COMMD7, DCAKD, STK38, IGFBP2,
CST3, INTS6, SIX2, SLC8A3, KCNC1, NPHP1, SYT9, NR1I2, ACTR5, ATP6V0B, NPVF, C5orf34, PTX4, DCAF12L2, ZNF707, CARD6, PAG1, DNM3, PIK3IP1, MAGI2, NELL1, PADI3, DPP3, FASTKD3, BDKRB1,
MAT2A, DLG2, SPATA31G1, KLHL38, MTMR9

Low expression (610):
LOC100129361, FAM161A, ACTR3, PRPF4, WNT9A, HPCA, SLC17A4, SLC71A1, FRMD5, CRACR2A, FAM135B, AGRN, EPS8L1, HTR1B, GPRIN3, AKIRIN1, PTPRCAP, CHRNA1, CEACAM1, NRF1, RRAGB, CUTC, DOP1B, PTPN18, RTP4,
UBFD1, NPAS1, QNG1, APBB1IP, CHRNA4, RNASE11, LTB4R, KIFC2, MAP4K2, RAB6B, ZNF616, IL10RA, NINJ1, MIB2, CERS3, SRP54, PPID, RPH3AL, BST1, RPH3A, ROCK2, GJD4, SGK1, BLOC1S1, ATPSCKMT,
FBXL18, KLHL26, KDELR2, EPHA8, GALNT9, CDC5L, EPHB2, FADS3, SSBP3, PGLYRP1, TAAR9, MPHOSPH6, FDX1, AKR1E2, TRAPPC12, SLC35H1, CEP57, PPWD1, TELO2, GMPPA, RPS6, ADAMTS3, PSMB1, SHCBP1L, ECEL1,
AURKA, ACSM5, PDLIM1, TAAR5, SKP1, AGTPBP1, TIMM8B, C14orf39, SMPDL3B, MEGF8, CHRD, SLC6A18, ZCWPW2, LGALS1, OR52D1, EML1, BIVM, A1BG, AKAP6, CEP15, CCDC136, USP33, CDH7, OTX2, INTS3,
LTN1, TEKT4, SPOCK1, TMC6, LDAH, DAB2IP, NAE1, MFSD1, SIAE, SST, ALG6, TNFAIP3, PHYHIP, IL4R, NSG1, GOSR1, TDRP, DVL1, OGFOD1, ILDR1, CABYR, FBLN1, CYS1, GAL3ST3, HSPD1,
AFF3, DUSP26, COG7, VPS41, GMFB, NPAS3, NPDC1, RPL26, CYB5A, PRXL2B, SGTB, MARCHF5, TESMIN, OLA1, CPT1C, KPNA3, TACR1, XPO7, IL12A, SRI, PTPN5, BNIPL, SDF2, PON3, KCTD10,
TRIM32, RPS7, ACSL1, MSMO1, HGSNAT, HERC2, GUK1, NDUFS8, SUCLA2, GSK3B, ZNF18, KLF7, RPL10, LMTK3, TERF2IP, SSR1, SSTR1, RGN, ARRDC3, MAPK9, TDRD1, ELK1, GYS2, BMAL1, PGM2L1,
MCAM, CLEC11A, MANBA, MMAA, GRM3, BOD1L1, G3BP2, NRL, TBATA, DNAJC25, SMARCA2, MAEA, PLSCR3, ABCA3, NCAPH2, RNF130, ANKRD44, DDX52, TRIM3, BAX, RAB9B, NUDCD3, USP20, ANLN, RANBP1,
CTTN, DYNC1LI2, RAMP3, TOX, EPHB6, FECH, EIF4G3, MPP1, GGN, ACKR3, TRPV6, BEND6, MAP2K3, MYBL1, PPP1R3A, COX7A2L, ADAM15, AKR7A2, HMX3, TMEFF1, ABTB1, PROX1, PRKAG2, TAGLN3, OVCH2,
HSPB7, CFAP43, TOMM70, MAD1L1, SUMO3, ATMIN, MRPL35, H2AZ1, BIRC2, PPAT, SLC6A15, SLC24A1, HSPBP1, WIPF2, ZNF354B, CYB5R1, CEP250, BATF, E2F2, CMTM4, CHP1, RPL6, NMNAT2, ELOVL7, PDCL3,
MKLN1, KAZN, TPRG1L, SLC36A4, ME1, TMEM67, ESD, NDUFA12, FLNB, SLIT2, AR, CABP7, UGT3A1, GRK5, PBLD, BCAP31, RP9, TOMM34, ITFG1, PSTPIP2, TOR1AIP2, ATP2C1, GNPNAT1, APMAP, NDUFA2,
GPR176, NGFR, ENGASE, APLN, TMEM72, OR2T1, ST8SIA3, IGFALS, PALS1, TMED1, DAD1, TSPAN6, TMPRSS15, SFN, TAPT1, SLC39A11, FLOT2, PAFAH1B1, NDUFB2, LYPD6, FGFR4, INIP, RBMS3, DDX42, SULT4A1,
KLC2, SULF1, EDF1, AGPAT2, RPS4Y1, ENDOD1, MPDZ, ECE2, AKAP3, SLC30A7, TFR2, ZNF189, LPL, KAT14, ADNP2, PDCD6IP, LAG3, TAS1R1, SMAP2, POLG2, SAMD7, B4GALT3, HDAC8, ATP8A2, KLHDC10,
LAMP3, CHID1, TAF1A, DENND6A, INO80D, TAF9, HAX1, TRAIP, WWOX, EPHA1, DSG3, ADGRG6, SLC25A33, KREMEN2, SPAG5, ETFA, ADGRL3, STIM1, SDR39U1, CTPS1, UNC5A, CORIN, SLC26A1, NEURL1, SLC30A5,
CD274, VAPB, MRPL37, TM2D3, ATP5IF1, SLC35F3, USP8, IL2RG, PNMA5, GABBR2, HIGD1C, SCN4B, ZNF524, CHD2, APOBR, RGS2, WSB2, NEFL, PHAF1, B4GALT6, LHX1, SLC67A1, ALG2, MYOF, CPT1A,
AGXT2, DKK2, MRPS31, S100G, IWS1, BCAM, GTF2B, RLN3, GJD3, MIA, TNC, MPC2, CNR1, PPFIA3, MAPK8IP1, TATDN3, PGLYRP3, ALAS2, NOP58, SLC30A9, OPRL1, SNAP47, SIX3, ZFTRAF1, HTR2C,
STOML2, NIPA1, CDC16, CAB39L, SEMA4F, MAP3K5, UIMC1, CDK1, NR1H4, OR5A1, PSMA6, PTTG1, ZNF565, STX18, LOXL4, ZZZ3, SIN3B, KCNJ13, SIRAL2, ATP6V1D, MAPK10, USP14, SEC61G, VTI1B, CAPRIN2,
CFAP20, USP9X, PSMC2, ACAD9, TEKT3, GNPAT, SEPTIN10, MRPS18A, DRC2, CAMSAP1, EPHB4, DCST1, DTNB, GATAD1, SYT2, CHL1, ADAM23, HSH2D, BMPER, NECTIN4, LRRC18, RPL37A, ARHGEF15, SLC24A5, PDP1,
DNAJA3, PANK4, CYRIB, DIP2A, SIX5, ZNF706, PGF, TRAPPC3L, CFL2, PRC1, POT1, ANKRD24, RAD21, OSBPL1A, STAT5A, FZR1, C4orf50, ANGPT4, POLR2F, CACNA1B, CRB2, OTP, MYADM, RGS18, SLC25A43,
PSEN1, VKORC1L1, SLC1A6, FNDC4, ZDHHC20, E2F6, RAB24, POGLUT1, PEMT, ATG4B, GNG3, NCKIPSD, CNBD2, MAP3K8, GTF2H4, SUMO1, FBXO10, NCKAP1, GRP, GDPD2, THPO, PDK3, ABHD14B, LRP1, CEP55,
ZDBF2, MMGT1, RABEPK, ANKRD13D, CNN1, LRRC75B, GNAO1, EXOG, FANCI, PSMD11, AP3M1, GNE, KIAA1549L, CRNKL1, VDAC3, NDUFV2, NEU4, PPFIBP2, CHCHD4, MRPL20, CAPRIN1, LOC101928761, HSPH1, NCOA7, SNX12,
RCHY1, NCALD, CCDC25, CD99L2, HDLBP, ADGRL2, RPS24, KIDINS220, ASPG, UCHL1, AGA, ACTR2, SHISA2, BLOC1S6, IRX3, SMPD1, HDX, NOP56, TSSC4, DPCD, SMIM5, LONP2, MYCBP2, HGH1, CUL4A,
WWC1, DYNLT5, LIMK1, CSRP1, CYFIP2, NIT2, IGFBP3, ALDH18A1, RBM6, SATB1, ACOT13, FKTN, NDFIP2, PCNX3, MMUT, PYCR3, EPHB1, RPS20, CAMK1G, MEA1, YWHAB, HSPB8, KCNS3, CACNA2D3, TAC1,
LY6G6D, QTRT2, DDT, TAGLN2, GBX2, ATL1, GNG2, MFSD6, IDS, SPRYD3, IGBP1, C18orf32, SEPTIN7, NOL12, CAT, ZNF593, RPL27A, SAMD11, BMPR2, SDHD, GJB3, ENTR1, MRPL22, ARL1, VCAM1,
SUPT16H, RPS8, ARAP1, NYAP1, FARSB, RNF170, P4HTM, RALBP1, IRX1, ATP5MF
